Gene set: STAT5A 28732065 ChIP-Seq J2E Mouse Blood
Species: Mus musculus
Database: Enrichr library ChEA 2022
Study: PMID:28732065
Set type: target genes near binding peaks of a transcription factor in ChIP experiments
Resource: https://maayanlab.cloud/chea3/

Genes (79):
Adck1 Ahcyl2 Aldh18a1 Ano1 B4galt1 C3ar1 Caprin2 Ccdc59 Cdk5rap1 Cish Cited4 Clk1 Crebrf Csf2rb Cuta Dyrk3 E4f1 Eif5a Fastk Fbxo6 Gfod2 Git1 Gpr146 Gtf2a2 Gtf2h4
Hace1 Hook2 Ifi35 Ifnar2 Irf9 Katnb1 Kbtbd3 Klf1 Lrch3 Lrp8 Lsm4 Maff Map2k3 Mettl13 Mitd1 Mknk1 Msh5 Mstn Nubp2 Nucb1 Nup153 Osbpl1a Pkig Plec Poli
Ppm1k Prdx1 Prpf31 Psmd11 Psmd3 Pycr2 Rab5a Rnaseh2a Zfp36 Rraga Setd7 Slc25a42 Snf8 Socs2 Socs3 Stk11 Surf6 Syt12 Taf4b Tal1 Tbc1d5 Tefm Them4 Tial1 Tirap
Ubash3b Ugdh Whr1 Znhit1
